ZMAT4 (Homo sapiens): relations recorded in curated interaction databases

ZMAT4 interacts with ADARB1 (IntAct/BioGRID) [PMID 32296183]; ANLN (BioGRID) [PMID 31586073]; APP (BioGRID) [PMID 21832049]; CALHM4 (IntAct/BioGRID) [PMID 28514442, 33961781]; CPVL (BioGRID) [PMID 33961781]; CRYBG1 (BioGRID) [PMID 33961781]; CUL3 (IntAct/BioGRID) [PMID 25416956, 32296183]; CUL4B (IntAct/BioGRID) [PMID 25910212]; DAPK1 (IntAct/BioGRID) [PMID 29513927]; DICER1 (BioGRID) [PMID 33961781]; DSG4 (IntAct/BioGRID) [PMID 28514442, 33961781]; ECT2 (BioGRID) [PMID 31586073]; HECW2 (BioGRID) [PMID 24163370]; HEPHL1 (IntAct/BioGRID) [PMID 28514442, 33961781]; LRRC15 (IntAct/BioGRID) [PMID 28514442]; LRSAM1 (IntAct/BioGRID) [PMID 32296183]; LYG2 (IntAct/BioGRID) [PMID 28514442, 33961781]; MYCN (BioGRID) [PMID 35013218]; NEU2 (IntAct/BioGRID) [PMID 28514442]; PRKRA (IntAct/BioGRID) [PMID 32296183, 33961781]; S100A3 (IntAct/BioGRID) [PMID 28514442, 33961781]; SRPK2 (IntAct/BioGRID) [PMID 23602568]; STRBP (IntAct/BioGRID) [PMID 26871637]; SUOX (BioGRID) [PMID 33961781]; SUPV3L1 (BioGRID) [PMID 33961781].
ZMAT4 interacts with TARBP2 (IntAct/BioGRID) [PMID 32296183]; TRIM25 (IntAct) [PMID 20064372]; TRIM29 (IntAct/BioGRID) [PMID 28514442, 33961781]; VSIG8 (IntAct/BioGRID) [PMID 28514442, 33961781]; ZNF346 (BioGRID) [PMID 33961781].